# ZNF610 (zinc finger protein 610)

Organism: Homo sapiens
Source: ChEA3 tissue library, adipose
Content: genes co-expressed with the factor in samples of this tissue

Co-expressed genes (300):
HACD3, MSMO1, ZNF229, RABIF, POLR3B, FADS2, PANK1, KBTBD6, PRUNE2, ACSL3, TEFM, STARD4, GFM2, SCO1, MRPL44, C5orf22, PNPLA3, DLAT, HARBI1, PDHX, DHCR7, PGRMC1, TMEM184C, SQLE, ANO10,
NFS1, SLC9A6, IDI1, PDSS2, FDPS, PEX12, THNSL1, INSIG1, BCKDHB, SMIM13, FADS1, RDH11, LPIN1, SMG8, CETN2, CYCS, SIX4, HMGCR, TRIM5, DAZL, COQ2, MICU1, PRORP, PTCHD4, HMGCS1,
CYP51A1, ATP6V1D, ACAT2, QPRT, LPCAT3, PARS2, ADGRB2, FBXO10, MISO1, CDK5, APOC1, SC5D, NKIRAS2, TPI1P2, CISD1, ERG28, RTN4IP1, OGFOD1, COA7, WDCP, TMEM69, SIRT4, ME1, DDIT4L, FAHD1,
GDF11, DHCR24, NDUFAF7, GTPBP8, SPATA31H1, HADHB, ARL6, PHTF1, TCAIM, NDUFS1, XXYLT1, FASTKD5, SRPRB, DHX32, TMEM117, NKIRAS1, MSL3B, GBE1, MME, NRCAM, ACACA, FSBP, MRPS10, MED20, ERLIN2,
PDHB, RAP1GDS1, PPARGC1A, NAP1L5, KCNK3, ACSS2, DBT, ALKBH1, FAF2, GATC, TCTN3, DOLK, DIABLO, OCRL, GLRX2, LARS2, LSS, OCA2, FANCE, MAPK8IP2, DNAJC28, SLC38A12, NSDHL, MAPK6, VANGL1,
APOE, SLC30A6, ZNF425, PCSK9, GPR37, MINPP1, HSD17B12, RRM2B, PCDHGB1, ALDH1B1, HADHA, ORC5, MVD, YARS2, SFXN1, ECHDC1, SNTB1, SCAMP5, ABCA4, PHF23, UQCC1, SLC39A6, PTCD2, SLC39A9, IMMT,
RBM24, HOMEZ, CEP76, MOSPD2, SNRPN, CCNG1, GXYLT2, APEX2, YME1L1, TRMT10C, MRPL19, APMAP, NXPH4, SLC16A1, EXTL3, CDKN1A, TTC8, ACSF2, MARS2, SLC2A12, ZNF132, APOC1P1, TRIM37, PPIF, PCCB,
EBP, DOLPP1, ALG2, APTX, FAR2, G3BP2, HSCB, BBOX1, SLCO4C1, PLEKHH1, UTP11, TIGAR, SIGMAR1, TMX2P1, C14orf119, NUDT19, SMARCA1, NIPA2, TRIAP1, POMGNT1, PUS3, PCDHGA1, THAP2, MOGAT1, DYNC1LI1,
FCRLB, LETM1, ZNF416, GFM1, NUDT4B, NUDT4P2, SH3PXD2A, MKRN2, AKAP5, NANP, MAIP1, ZBED8L, MRPL30, UBFD1, MIEF1, IBTK, RPP40, PKIA, LDAH, C5orf15, ITFG1, IVD, SLC31A1, RBBP9, TLCD1,
FERRY3, RIMOC1, ZMAT3, ZNF497, BZW1P2, HSD17B7, ZYG11B, PLIN2, PHKA1, TMCO1, TTI1, SPRTN, ABHD10, PLCH1, PPIL1, FDFT1, TP53INP2, TMX2, RIMS4, GPX7, RPN2, TIMM10B, TMEM97, AASDH, CHCHD7,
CSRNP2, IGFBPL1, SPATA45, DNAH10OS, RTCA, PDHA1, ARIH2OS, PTPRK, CDHR1, GFPT1, CAPRIN1, MVK, OSBPL11, RGS9BP, TSFM, ATPAF2, TXLNG, SNPH, PIGU, WASF1, RP11-345J4.5, PREPL, C1DP1, TNFRSF10B, TSPYL1,
ETFDH, MID1IP1, IGF2BP1, GSPT2, MRPS35, TM7SF3, FOXD1, YIPF5, UBQLN1, TMEM53, FH, G6PD, OMA1, TRUB2, OXSM, CENPL, TOB2P1, ZSWIM3, GTF2E1, B9D1, FABP3, PANK3, ACAA2, ZNF354A, NCDN
